# luteinizing hormone receptor activity

Organism: Homo sapiens
Source: Gene Ontology annotations
Aspect: molecular function
Evidence codes: IBA biological aspect of ancestor; IEA electronic annotation; IMP mutant phenotype

Combining with luteinizing hormone (also called lutropin) to initiate a change in cell activity.

Genes annotated directly (1):
- LHCGR (luteinizing hormone/choriogonadotropin receptor): enables, IMP PMID:11847099; IEA; IBA

Identifier: GO:0004964
Synonyms: LH receptor; LHR; lutropin receptor
Parent terms: is a G protein-coupled receptor activity; is a protein-hormone receptor activity
